Organism: Homo sapiens
Source: Human Phenotype Ontology gene annotations

Genes with this phenotype in their diseases (5):
- FGFR3 (fibroblast growth factor receptor 3): Achondroplasia (ORPHA:15, frequent)
- MEFV (MEFV innate immunity regulator, pyrin): Intermittent hydrarthrosis (ORPHA:329967, occasional)
- TNFRSF1A (TNF receptor superfamily member 1A): Intermittent hydrarthrosis (ORPHA:329967, occasional)
- LMX1B (LIM homeobox transcription factor 1 beta): Nail-patella syndrome (ORPHA:2614, occasional)
- COMP (cartilage oligomeric matrix protein): Pseudoachondroplasia (ORPHA:750, frequent); Multiple epiphyseal dysplasia type 1 (ORPHA:93308, occasional)

Phenotype: Knee joint hypermobility
The ability of the knee to move past its normal range of motion, (knee hyperextension is greater than 10 degrees).
Identifier: HP:0045086
Synonyms: Knee joint over-flexibility
Parent terms: is a Hyperextensibility of the knee; is a Large joint hypermobility
